GO term: N-terminal peptidyl-glycine methylation
Species: Mus musculus
Database: Gene Ontology annotations
Description: The methylation of the N-terminal glycine of proteins to form the derivative N-methylglycine.
Identifier: GO:0018013
Parent terms: is a N-terminal protein amino acid methylation; is a peptidyl-glycine modification
Aspect: biological process
Evidence codes: ISO sequence orthology; ISS sequence or structural similarity

Genes annotated directly (2):
- Gnmt (glycine N-methyltransferase): involved in, ISO
- Ntmt1 (N-terminal Xaa-Pro-Lys N-methyltransferase 1): involved in, ISS; ISO
